microRNA set: GGGGUUU
Species: Mus musculus
Database: miEAA, miRBase Seed family mature

microRNAs (1):
mmu-miR-193b-5p
